acetylglucosaminyltransferase activity
Arabidopsis thaliana, Gene Ontology annotations

Catalysis of the transfer of an N-acetylglucosaminyl residue from UDP-N-acetyl-glucosamine to a sugar.

Identifier: GO:0008375
Synonyms: GlcNAc transferase activity
Parent terms: is a UDP-glycosyltransferase activity; is a hexosyltransferase activity
Child terms with annotated genes: alpha-1,3-mannosylglycoprotein 2-beta-N-acetylglucosaminyltransferase activity (1); beta-1,4-mannosylglycoprotein 4-beta-N-acetylglucosaminyltransferase activity (7); alpha-1,6-mannosylglycoprotein 2-beta-N-acetylglucosaminyltransferase activity (1); protein N-acetylglucosaminyltransferase activity (2); phosphatidylinositol N-acetylglucosaminyltransferase activity (3); undecaprenyldiphospho-muramoylpentapeptide beta-N-acetylglucosaminyltransferase activity (1); protein O-acetylglucosaminyltransferase activity (2)
Aspect: molecular function
Evidence codes: IBA biological aspect of ancestor; IEA electronic annotation

Genes annotated directly (1):
- CGL1 (alpha-1,3-mannosyl-glycoprotein beta-1,2-N-acetylglucosaminyltransferase): enables, IEA

Genes annotated directly: enables, IBA (9):
- AT1G07850 (transferring glycosyl group transferase (DUF604))
- AT1G33250 (beta-1,3-n-acetylglucosaminyltransferase radical fringe protein, putative (DUF604))
- AT5G41460 (transferring glycosyl group transferase (DUF604))
- AT3G11420 (beta-1,3-N-acetylglucosaminyltransferase lunatic protein, putative (DUF604))
- AT1G05280 (ERV-F (C)1 provirus ancestral Env polyprotein, putative (DUF604))
- AT2G37730 (glycosyltransferase (DUF604))
- AT1G01570 (transferring glycosyl group transferase (DUF604))
- AT4G00295 (fringe-like protein)
- AT4G15240 (glycosyltransferase (DUF604))

Further genes annotated to more specific terms (14):
- AT1G61280 (Phosphatidylinositol N-acetylglucosaminyltransferase, GPI19/PIG-P subunit)
- AT5G14480 (beta-1,4-N-acetylglucosaminyltransferase family protein)
- AT2G05320 (beta-1,2-N-acetylglucosaminyltransferase II)
- SETH2 (UDP-Glycosyltransferase superfamily protein)
- AT3G26445 (beta-1,4-N-acetylglucosaminyltransferase family protein)
- SEC (Tetratricopeptide repeat (TPR)-like superfamily protein)
- AT3G01620 (beta-1,4-N-acetylglucosaminyltransferase family protein)
- AT3G27540 (beta-1,4-N-acetylglucosaminyltransferase family protein)
- SETH1 (phosphatidylinositolglycan synthase family protein)
- AT1G67880 (beta-1,4-N-acetylglucosaminyltransferase family protein)
- AT1G12990 (beta-1,4-N-acetylglucosaminyltransferase family protein)
- AT1G73740 (UDP-Glycosyltransferase superfamily protein)
- SPY (Tetratricopeptide repeat (TPR)-like superfamily protein)
- AT2G13290 (beta-1,4-N-acetylglucosaminyltransferase family protein)
